Organism: Homo sapiens
Source: Enrichr library Elsevier Pathway Collection
Set type: genes taking part in a curated pathway
Resource: http://www.transgene.ru/disease-pathways/

Genes (11):
- IQGAP1 (IQ motif containing GTPase activating protein 1)
- CTNNB1 (catenin beta 1)
- NFKBIA (NFKB inhibitor alpha)
- EPHA2 (EPH receptor A2)
- AFDN (afadin, adherens junction formation factor)
- CDH1 (cadherin 1)
- EPB41 (erythrocyte membrane protein band 4.1)
- AKT1 (AKT serine/threonine kinase 1)
- ITGB3 (integrin subunit beta 3)
- ITGB1 (integrin subunit beta 1)
- ITGA5 (integrin subunit alpha 5)

Gene set: EPHA2 Mutations in Cataract
